GO term: positive regulation of immune system process
Species: Homo sapiens
Database: Gene Ontology annotations
Description: Any process that activates or increases the frequency, rate, or extent of an immune system process.
Identifier: GO:0002684
Synonyms: up regulation of immune system process; up-regulation of immune system process; upregulation of immune system process
Parent terms: is a regulation of immune system process; is a positive regulation of biological process
Regulates: positively regulates immune system process
Child terms with annotated genes: positive regulation of antigen processing and presentation (9); positive regulation of tolerance induction (7); positive regulation of leukocyte migration (141); positive regulation of leukocyte activation (322); positive regulation of immune effector process (232); positive regulation of neutrophil apoptotic process (5); positive regulation of immune response (655); positive regulation of activated T cell autonomous cell death (1); positive regulation of hemopoiesis (170)
Aspect: biological process
Further genes annotated only to more specific terms: 957
Evidence codes: IDA direct assay; IEA electronic annotation

Genes annotated directly (1):
- AQP3 (aquaporin 3 (Gill blood group)): involved in, IDA PMID:17943189

Genes annotated directly: involved in, IEA (12):
RIGI, C3AR1, CD80, RASGRP1, XRCC6, THBS1, TYROBP, IRAK3, CD4, ITCH, CSF1, IGHE
